positive regulation of ribosome biogenesis
Mus musculus, Gene Ontology annotations

Any process that increases the rate, frequency or extent of ribosome biogenesis. Ribosome biogenesis is the cellular process that results in the biosynthesis of constituent macromolecules, assembly, and arrangement of constituent parts of ribosome subunits.

Identifier: GO:0090070
Parent terms: is a positive regulation of cellular component biogenesis; is a regulation of ribosome biogenesis
Regulates: positively regulates ribosome biogenesis
Aspect: biological process
Evidence codes: IEA electronic annotation; ISO sequence orthology; ISS sequence or structural similarity

Genes annotated directly (1):
- Usp16 (ubiquitin specific peptidase 16): involved in, ISS; IEA; ISO
